Organism: Homo sapiens
Source: Enrichr library Rummagene signatures
Set type: gene sets mined from supplementary tables of open-access papers
Resource: https://rummagene.com/

Labelled up (262):
ADAMTS2, FAHD1, CLCN6, PCYT2, LILRA2, SLC25A1, SLC38A4, HHEX, CLPTM1L, COX10, TRUB2, CLDN12, MTIF2, CPNE8, ANPEP, MT-CYB, LCN2, SPRYD4, SAA1, ALDH6A1, DHTKD1, MTFR1, AKR1C1, SDHB, ELOVL6,
ALDH4A1, MTMR4, GTF3A, HPR, PSAT1, LILRA3, ORM1, ENTR1, TMEM45B, FADS2, TMEM38A, BPHL, SREBF1, SNTB1, SIRPA, TMBIM6, GLT1D1, ACP2, ABAT, ITIH3, SLC9A8, SC5D, IDH1, GABRR2, TST,
NUDT5, IL17RB, APBB1IP, ACSS2, CHDH, LDHA, SORL1, MRPL35, YIPF1, CDA, GAPDH, MRPS35, LSS, PSG1, ALDH1L1, KCNE1, ORM2, MTSS1, CYP2A13, MVK, IL1R2, XPOT, AKR1C4, CEBPG, EBP,
CEACAM1, CYP2A7, AIFM1, MGST1, CYP1A1, ABCB6, PSG4, HEBP2, CPT2, CIDEB, MMACHC, TMEM184A, NSDHL, SLC25A20, HMGCS1, DHRS13, TMEM69, HYAL1, STAB1, SMPDL3A, MYBPC1, KCTD21, GCLM, MT-CO1, PFKFB4,
PTGR1, PON1, MGAT4B, AMPD3, SHMT2, CYP8B1, LILRA6, HADH, OPLAH, PSG7, CYP2A6, MARVELD2, LILRB1, RIPOR3, SIGLEC10, ASGR2, GOLGA5, SLC35G1, TIGD2, NUDT13, LILRB5, AQP9, MRPL37, SLC26A6, MSRB1,
ACAT2, SLC35B1, SPATA25, SFXN4, FCN1, PLA2G12B, LACTB2, CHPT1, MAB21L3, HS3ST3B1, PDSS1, TMEM82, GCLC, PTS, ALG3, FADS1, PSG9, AMDHD1, F5, DHCR7, IFITM2, SUPT7L, LTB4R, AFMID, KYAT3,
HMBOX1, CEACAM5, SLC22A1, OXA1L, PRDX3, CEACAM6, INSIG1, SHTN1, MT-ND4, MMAB, DCLRE1A, PSG8, ERG28, TMEM33, RIDA, HP, SAA4, MT-ATP6, TM4SF4, CD1D, DCXR, GIT2, SHMT1, AKR1C3, MYO7A,
LRRC39, BDH1, AIMP2, SARDH, CHST15, ACADSB, PIK3AP1, HMGCL, PPM1L, COX5A, FAH, CD14, GMPPA, C1RL, FGL1, UBE2T, HAL, HAMP, SLC38A7, PGK1, SULT1B1, TTPAL, MTCH2, ABHD4, FCN2,
AGL, ACAD8, SIGLEC11, PCK2, AGTR1, TUBG1, LGALS8, CEACAM7, UBE4A, IL15RA, SLC35C1, AKR1C2, ABCA1, PON2, SIGLEC16, BCL6, FLVCR2, CD177, SLC27A4, DLAT, C1R, MOCOS, PSG3, MAPK14, GSTZ1,
IFITM3, TMEM97, SAA2, HMGCR, WIPI1, MPC1, STEAP3, DYSF, P4HB, IDE, LILRA4, AMPH, PYGL, SMPD1, ALDOC, NQO2, CFB, NLN, FDPS, TBC1D8, TACO1, MDH2, PSG6, MMP8, LILRA1,
PCCB, SEPHS2, OSGIN1, GRINA, LILRB2, NRBF2, ASAH2, ERGIC1, AASS, CNOT11, ARG1, ENTPD5

Set: PMC9880519-PUL2-13-e12191-s002.xlsx-Lung tissue-COVID-19-up-PAH-down-Lung
Study: PMC9880519
